# MYC

Organism: Homo sapiens
Source: miEAA, TransmiR Transcription factors precursor

microRNAs (1176):
hsa-mir-92a-2, hsa-mir-628, hsa-mir-4762, hsa-mir-3175, hsa-mir-6784, hsa-mir-3610, hsa-mir-6504, hsa-mir-1284, hsa-mir-6806, hsa-mir-1294, hsa-mir-186, hsa-mir-3666, hsa-mir-3115, hsa-mir-4448, hsa-mir-141, hsa-mir-1207, hsa-mir-1184-1, hsa-mir-626, hsa-mir-6511a-4, hsa-mir-4779, hsa-mir-6833, hsa-mir-4633, hsa-mir-551b, hsa-mir-4803, hsa-mir-212,
hsa-mir-8071-1, hsa-mir-3137, hsa-mir-4435-1, hsa-mir-4422, hsa-mir-200a, hsa-mir-6821, hsa-mir-6835, hsa-mir-548an, hsa-mir-5572, hsa-mir-6773, hsa-mir-6769a, hsa-mir-451b, hsa-mir-3684, hsa-mir-7854, hsa-mir-378a, hsa-mir-4438, hsa-mir-4263, hsa-mir-499a, hsa-mir-548u, hsa-mir-5584, hsa-mir-4673, hsa-mir-1913, hsa-mir-8063, hsa-mir-604, hsa-mir-4760,
hsa-mir-3173, hsa-mir-4738, hsa-mir-769, hsa-mir-9-1, hsa-mir-1914, hsa-mir-4256, hsa-mir-363, hsa-mir-34a, hsa-mir-647, hsa-mir-6745, hsa-mir-1183, hsa-mir-6735, hsa-mir-203b, hsa-mir-6752, hsa-mir-12132, hsa-mir-3156-2, hsa-mir-4530, hsa-mir-103a-1, hsa-mir-6509, hsa-mir-3116-1, hsa-mir-5047, hsa-mir-7-1, hsa-mir-4474, hsa-mir-555, hsa-mir-6888,
hsa-mir-5093, hsa-mir-10398, hsa-let-7c, hsa-mir-4800, hsa-mir-4506, hsa-mir-708, hsa-mir-4479, hsa-mir-4641, hsa-mir-6796, hsa-mir-6749, hsa-mir-3184, hsa-mir-27a, hsa-mir-1289-2, hsa-mir-7106, hsa-mir-3646, hsa-mir-6893, hsa-mir-139, hsa-mir-4703, hsa-mir-219b, hsa-mir-6759, hsa-mir-3157, hsa-mir-4646, hsa-mir-12126, hsa-mir-4758, hsa-mir-3167,
hsa-mir-4733, hsa-mir-591, hsa-mir-3675, hsa-mir-7849, hsa-mir-144, hsa-mir-4498, hsa-mir-6511b-1, hsa-mir-8072, hsa-mir-3198-1, hsa-mir-6499, hsa-mir-10522, hsa-mir-617, hsa-mir-7161, hsa-mir-4672, hsa-mir-1537, hsa-mir-423, hsa-mir-4295, hsa-mir-18b, hsa-mir-675, hsa-mir-508, hsa-mir-1268b, hsa-mir-10525, hsa-mir-4637, hsa-mir-3181, hsa-mir-3913-1,
hsa-mir-548ac, hsa-mir-4503, hsa-mir-4470, hsa-mir-4484, hsa-mir-663a, hsa-mir-1287, hsa-mir-1233-1, hsa-mir-1909, hsa-mir-6824, hsa-mir-3200, hsa-mir-3652, hsa-mir-30b, hsa-mir-4323, hsa-mir-6831, hsa-mir-6791, hsa-mir-548f-2, hsa-mir-4796, hsa-mir-24-1, hsa-mir-6731, hsa-mir-4640, hsa-mir-503, hsa-mir-145, hsa-mir-613, hsa-mir-6081, hsa-mir-933,
hsa-mir-4424, hsa-mir-6830, hsa-mir-4482, hsa-mir-5695, hsa-mir-6826, hsa-mir-4700, hsa-mir-181d, hsa-mir-4505, hsa-mir-4446, hsa-mir-92b, hsa-mir-3655, hsa-mir-6508, hsa-mir-548h-2, hsa-mir-6746, hsa-mir-653, hsa-mir-374b, hsa-mir-193a, hsa-mir-6721, hsa-mir-661, hsa-mir-152, hsa-mir-4728, hsa-mir-4297, hsa-mir-1226, hsa-mir-8075, hsa-mir-6788,
hsa-mir-19a, hsa-mir-1303, hsa-mir-320b-1, hsa-mir-4999, hsa-mir-6750, hsa-mir-607, hsa-mir-562, hsa-mir-338, hsa-mir-4767, hsa-mir-3202-2, hsa-mir-4434, hsa-mir-4678, hsa-mir-5094, hsa-mir-3185, hsa-mir-4662a, hsa-mir-1204, hsa-mir-4723, hsa-mir-1470, hsa-mir-4304, hsa-mir-765, hsa-mir-30d, hsa-mir-4666b, hsa-mir-4802, hsa-mir-3665, hsa-mir-1292,
hsa-mir-548b, hsa-mir-6872, hsa-mir-335, hsa-mir-146b, hsa-mir-614, hsa-mir-1538, hsa-mir-553, hsa-mir-1224, hsa-mir-3176, hsa-mir-3164, hsa-mir-554, hsa-mir-4520-2, hsa-mir-1278, hsa-mir-6512, hsa-mir-150, hsa-mir-340, hsa-mir-8089, hsa-mir-6862-2, hsa-mir-296, hsa-mir-4520-1, hsa-mir-3908, hsa-mir-1266, hsa-mir-548y, hsa-mir-4514, hsa-mir-4540,
hsa-mir-3679, hsa-mir-12119, hsa-mir-6775, hsa-mir-6880, hsa-mir-1178, hsa-mir-6795, hsa-mir-5703, hsa-mir-210, hsa-mir-6878, hsa-mir-3156-3, hsa-mir-4782, hsa-mir-3134, hsa-mir-4437, hsa-mir-6729, hsa-mir-3621, hsa-mir-6070, hsa-mir-1234, hsa-mir-3926-1, hsa-mir-1238, hsa-mir-4747, hsa-mir-3130-2, hsa-mir-500b, hsa-mir-4735, hsa-mir-6847, hsa-mir-3973,
hsa-mir-874, hsa-mir-301a, hsa-mir-6874, hsa-mir-4315-2, hsa-mir-107, hsa-mir-887, hsa-mir-4663, hsa-mir-760, hsa-mir-5194, hsa-mir-4777, hsa-mir-6890, hsa-mir-548k, hsa-mir-1972-1, hsa-mir-3619, hsa-mir-3614, hsa-mir-4508, hsa-mir-5006, hsa-mir-1255b-2, hsa-mir-6838, hsa-mir-600, hsa-mir-122, hsa-mir-4659a, hsa-mir-4771-2, hsa-mir-4276, hsa-mir-1255a,
hsa-mir-6780a, hsa-mir-548n, hsa-mir-29a, hsa-mir-8078, hsa-let-7g, hsa-mir-1289-1, hsa-mir-3162, hsa-mir-6768, hsa-mir-6084, hsa-mir-3529, hsa-mir-488, hsa-mir-12136, hsa-mir-130b, hsa-mir-6789, hsa-mir-17, hsa-mir-4285, hsa-mir-6834, hsa-mir-1302-10, hsa-mir-5585, hsa-mir-7850, hsa-mir-2116, hsa-mir-125a, hsa-mir-873, hsa-mir-3158-1, hsa-mir-6839,
hsa-mir-6802, hsa-mir-199a-1, hsa-mir-3142, hsa-mir-6741, hsa-mir-7109, hsa-mir-4716, hsa-mir-3127, hsa-mir-652, hsa-mir-137, hsa-mir-6887, hsa-mir-8082, hsa-mir-30e, hsa-mir-6813, hsa-mir-601, hsa-mir-5586, hsa-mir-3140, hsa-mir-3677, hsa-mir-4501, hsa-mir-581, hsa-mir-4499, hsa-mir-6734, hsa-mir-3202-1, hsa-mir-3921, hsa-mir-6804, hsa-mir-3935,
hsa-mir-6873, hsa-mir-22, hsa-mir-632, hsa-mir-6877, hsa-mir-6856, hsa-mir-659, hsa-mir-1291, hsa-mir-3613, hsa-mir-3191, hsa-mir-4690, hsa-mir-320b-2, hsa-mir-5008, hsa-mir-378i, hsa-mir-548v, hsa-mir-4523, hsa-mir-548bb, hsa-mir-4639, hsa-mir-3671, hsa-mir-3124, hsa-mir-6782, hsa-mir-3188, hsa-mir-194-1, hsa-mir-6808, hsa-mir-7150, hsa-mir-6811,
hsa-mir-9851, hsa-mir-5682, hsa-mir-3618, hsa-mir-532, hsa-mir-1825, hsa-mir-6133, hsa-mir-4741, hsa-mir-6778, hsa-mir-8086, hsa-mir-568, hsa-mir-1469, hsa-let-7d, hsa-mir-4260, hsa-mir-3153, hsa-mir-424, hsa-mir-3196, hsa-mir-744, hsa-mir-5088, hsa-mir-4279, hsa-mir-4769, hsa-mir-6772, hsa-mir-4436b-1, hsa-mir-6854, hsa-mir-1243, hsa-mir-4745,
hsa-mir-1290, hsa-mir-3654, hsa-mir-3938, hsa-mir-5687, hsa-mir-941-5, hsa-mir-93, hsa-mir-7845, hsa-mir-12135, hsa-mir-7974, hsa-mir-7158, hsa-mir-941-1, hsa-mir-576, hsa-mir-365b, hsa-mir-548h-3, hsa-mir-664a, hsa-mir-10a, hsa-mir-4306, hsa-mir-140, hsa-mir-19b-1, hsa-mir-548ag-2, hsa-mir-3138, hsa-mir-4668, hsa-mir-3648-2, hsa-mir-7703, hsa-mir-6819,
hsa-mir-203a, hsa-mir-3133, hsa-mir-8064, hsa-mir-451a, hsa-mir-12129, hsa-mir-6895, hsa-mir-4725, hsa-mir-6812, hsa-mir-941-3, hsa-mir-12128, hsa-mir-1248, hsa-mir-6836, hsa-mir-6783, hsa-mir-4254, hsa-mir-6744, hsa-mir-4441, hsa-mir-5010, hsa-mir-148a, hsa-mir-597, hsa-mir-6884, hsa-mir-3180-1, hsa-mir-6762, hsa-mir-6761, hsa-mir-3960, hsa-mir-6810,
hsa-mir-6879, hsa-mir-6079, hsa-mir-5187, hsa-mir-4669, hsa-mir-2054, hsa-mir-4317, hsa-mir-96, hsa-mir-3143, hsa-mir-583, hsa-mir-1231, hsa-mir-3605, hsa-mir-429, hsa-mir-4666a, hsa-mir-5191, hsa-mir-7110, hsa-mir-339, hsa-mir-486-1, hsa-mir-5001, hsa-mir-7160, hsa-mir-616, hsa-mir-3936, hsa-mir-2110, hsa-mir-1205, hsa-mir-6871, hsa-mir-548ap,
hsa-mir-320e, hsa-mir-324, hsa-mir-3125, hsa-mir-6766, hsa-mir-497, hsa-mir-5708, hsa-mir-6738, hsa-mir-1276, hsa-mir-4674, hsa-mir-29b-1, hsa-mir-2861, hsa-mir-4307, hsa-mir-6843, hsa-mir-5188, hsa-mir-7856, hsa-mir-100, hsa-mir-153-1, hsa-mir-6857, hsa-mir-4691, hsa-mir-502, hsa-mir-548al, hsa-mir-1296, hsa-mir-4477a, hsa-mir-6864, hsa-mir-147b,
hsa-mir-1539, hsa-mir-1184-3, hsa-mir-1302-9, hsa-mir-4748, hsa-mir-6855, hsa-mir-6859-3, hsa-mir-7852, hsa-mir-588, hsa-mir-548f-1, hsa-mir-3159, hsa-mir-2355, hsa-mir-548at, hsa-mir-6080, hsa-mir-3170, hsa-mir-6740, hsa-mir-6757, hsa-mir-6075, hsa-mir-128-2, hsa-mir-6787, hsa-mir-6767, hsa-mir-1184-2, hsa-mir-4496, hsa-mir-20b, hsa-mir-937, hsa-mir-183,
hsa-mir-3132, hsa-mir-6770-1, hsa-mir-3651, hsa-mir-3198-2, hsa-mir-4488, hsa-mir-422a, hsa-mir-6859-1, hsa-mir-4325, hsa-mir-6748, hsa-mir-101-2, hsa-mir-3199-2, hsa-mir-4750, hsa-mir-6814, hsa-mir-4784, hsa-mir-938, hsa-mir-12114, hsa-mir-6837, hsa-mir-550a-2, hsa-mir-6794, hsa-mir-762, hsa-mir-7848, hsa-mir-6777, hsa-mir-362, hsa-mir-4794, hsa-mir-6747,
hsa-mir-572, hsa-mir-1252, hsa-mir-4535, hsa-mir-4729, hsa-mir-1285-1, hsa-mir-4766, hsa-mir-5004, hsa-mir-4492, hsa-mir-9-2, hsa-mir-4789, hsa-mir-4259, hsa-mir-3914-2, hsa-mir-148b, hsa-mir-99b, hsa-mir-3942, hsa-mir-1244-1, hsa-mir-33b, hsa-mir-1302-11, hsa-mir-4676, hsa-mir-4314, hsa-mir-556, hsa-mir-375, hsa-mir-7843, hsa-mir-4739, hsa-mir-5698,
hsa-mir-1182, hsa-mir-6868, hsa-mir-1301, hsa-mir-548d-2, hsa-mir-6820, hsa-mir-4683, hsa-mir-1915, hsa-mir-5090, hsa-mir-10396a, hsa-mir-6793, hsa-mir-6823, hsa-mir-567, hsa-mir-3145, hsa-mir-3174, hsa-mir-132, hsa-mir-4710, hsa-mir-4771-1, hsa-mir-4480, hsa-mir-146a, hsa-let-7a-1, hsa-mir-181c, hsa-mir-12115, hsa-mir-589, hsa-mir-5193, hsa-mir-4653,
hsa-mir-4671, hsa-mir-500a, hsa-mir-10393, hsa-mir-6889, hsa-mir-505, hsa-mir-12127, hsa-mir-6805, hsa-mir-29c, hsa-mir-4435-2, hsa-mir-4635, hsa-mir-5697, hsa-mir-4647, hsa-mir-596, hsa-mir-4440, hsa-mir-6829, hsa-mir-942, hsa-mir-6866, hsa-mir-6845, hsa-mir-6776, hsa-mir-1286, hsa-mir-16-1, hsa-mir-922, hsa-mir-449b, hsa-mir-611, hsa-mir-3661,
hsa-mir-1302-2, hsa-mir-4751, hsa-mir-24-2, hsa-mir-548aa-2, hsa-mir-9718, hsa-mir-1199, hsa-mir-4467, hsa-mir-3120, hsa-mir-3609, hsa-mir-6755, hsa-mir-6846, hsa-mir-4526, hsa-mir-4296, hsa-mir-548j, hsa-mir-3943, hsa-mir-484, hsa-mir-630, hsa-mir-5087, hsa-mir-4511, hsa-mir-939, hsa-mir-374c, hsa-mir-3139, hsa-mir-6816, hsa-mir-7973-2, hsa-mir-8074,
hsa-mir-223, hsa-mir-342, hsa-mir-648, hsa-mir-18a, hsa-mir-639, hsa-mir-4632, hsa-mir-3940, hsa-mir-1273c, hsa-mir-558, hsa-mir-200c, hsa-mir-577, hsa-mir-7704, hsa-mir-2276, hsa-mir-6801, hsa-mir-6892, hsa-mir-3183, hsa-mir-3978, hsa-mir-6726, hsa-mir-219a-1, hsa-mir-761, hsa-mir-5699, hsa-mir-4485, hsa-let-7a-2, hsa-mir-4665, hsa-mir-124-3,
hsa-mir-6506, hsa-mir-4644, hsa-mir-6849, hsa-mir-454, hsa-mir-6886, hsa-mir-330, hsa-mir-371a, hsa-mir-483, hsa-mir-7107, hsa-mir-7155, hsa-mir-3913-2, hsa-mir-10392, hsa-mir-569, hsa-mir-1237, hsa-mir-4659b, hsa-mir-5189, hsa-mir-629, hsa-mir-501, hsa-mir-1256, hsa-mir-4709, hsa-let-7f-5p, hsa-mir-548a-1, hsa-mir-27b, hsa-mir-4695, hsa-mir-6736,
hsa-mir-9899, hsa-mir-6771, hsa-mir-8085, hsa-mir-4512, hsa-mir-181a-2, hsa-mir-1281, hsa-mir-3064, hsa-mir-3121, hsa-mir-1233-2, hsa-mir-660, hsa-mir-5571, hsa-mir-6754, hsa-mir-6742, hsa-mir-6799, hsa-mir-12125, hsa-mir-636, hsa-mir-3615, hsa-mir-935, hsa-mir-26a-1, hsa-mir-1293, hsa-mir-564, hsa-mir-6817, hsa-mir-548m, hsa-mir-30c-1, hsa-mir-5680,
hsa-mir-1306, hsa-mir-940, hsa-mir-1302-3, hsa-mir-5684, hsa-mir-6502, hsa-mir-4320, hsa-mir-6774, hsa-mir-6511a-3, hsa-mir-190a, hsa-mir-6862-1, hsa-mir-3917, hsa-mir-635, hsa-mir-6764, hsa-mir-6753, hsa-mir-3686, hsa-let-7i, hsa-mir-489, hsa-mir-1228, hsa-mir-1302-5, hsa-mir-6844, hsa-mir-6501, hsa-mir-9-3, hsa-mir-1910, hsa-mir-6869, hsa-mir-649,
hsa-mir-3616, hsa-mir-1247, hsa-mir-640, hsa-mir-125b-2, hsa-mir-6825, hsa-mir-4270, hsa-mir-642b, hsa-mir-9898, hsa-mir-4308, hsa-mir-6770-3, hsa-mir-6803, hsa-mir-551a, hsa-mir-3155a, hsa-mir-1200, hsa-mir-620, hsa-mir-1277, hsa-mir-6881, hsa-mir-4442, hsa-mir-7705, hsa-mir-711, hsa-mir-4781, hsa-mir-5690, hsa-mir-6513, hsa-mir-4425, hsa-mir-624,
hsa-mir-7113, hsa-mir-6751, hsa-mir-6125, hsa-mir-26b, hsa-mir-4420, hsa-mir-6858, hsa-mir-7847, hsa-mir-21, hsa-mir-196a-1, hsa-mir-7855, hsa-mir-4681, hsa-mir-6760, hsa-mir-7108, hsa-mir-4721, hsa-mir-876, hsa-mir-23a, hsa-mir-4316, hsa-let-7b, hsa-mir-4457, hsa-mir-12130, hsa-mir-298, hsa-mir-1972-2, hsa-mir-921, hsa-mir-5582, hsa-mir-4326,
hsa-mir-182, hsa-mir-3925, hsa-mir-4657, hsa-mir-365a, hsa-mir-6529, hsa-mir-4322, hsa-mir-3154, hsa-mir-8057, hsa-mir-4458, hsa-mir-548o-2, hsa-mir-9986, hsa-mir-3649, hsa-mir-6165, hsa-mir-3611, hsa-mir-623, hsa-mir-4755, hsa-mir-6769b, hsa-mir-6870, hsa-mir-10397, hsa-mir-6852, hsa-mir-1181, hsa-mir-4714, hsa-mir-4756, hsa-mir-449a, hsa-mir-6822,
hsa-mir-3941, hsa-mir-593, hsa-mir-5091, hsa-mir-4655, hsa-mir-4757, hsa-mir-3158-2, hsa-mir-3928, hsa-mir-4452, hsa-mir-125b-1, hsa-mir-578, hsa-mir-606, hsa-mir-3146, hsa-mir-6511b-2, hsa-mir-2467, hsa-mir-6792, hsa-mir-3177, hsa-mir-6090, hsa-mir-106a, hsa-mir-7846, hsa-mir-4504, hsa-mir-548c, hsa-mir-3939, hsa-mir-544b, hsa-mir-5706, hsa-mir-6786,
hsa-mir-4255, hsa-mir-504, hsa-mir-641, hsa-mir-4774, hsa-mir-5581, hsa-mir-25, hsa-mir-1343, hsa-mir-221, hsa-mir-6727, hsa-mir-4444-1, hsa-mir-30a, hsa-mir-3136, hsa-mir-3620, hsa-mir-10400, hsa-mir-28, hsa-let-7f-1, hsa-mir-6730, hsa-mir-142, hsa-mir-20a, hsa-mir-6853, hsa-mir-3179-1, hsa-mir-6510, hsa-mir-301b, hsa-mir-3180-4, hsa-mir-1322,
hsa-mir-5696, hsa-mir-595, hsa-mir-548t, hsa-mir-548ar, hsa-mir-6124, hsa-mir-153-2, hsa-mir-4654, hsa-mir-6781, hsa-mir-3909, hsa-mir-33a, hsa-mir-4517, hsa-mir-378d-2, hsa-mir-8059, hsa-mir-103a-2, hsa-mir-3688-2, hsa-mir-12121, hsa-mir-8070, hsa-mir-4428, hsa-mir-548a-3, hsa-mir-571, hsa-mir-4775, hsa-mir-3180-5, hsa-mir-19b-2, hsa-mir-2278, hsa-mir-6883,
hsa-mir-101-1, hsa-mir-4793, hsa-mir-26a-2, hsa-mir-598, hsa-mir-6717, hsa-mir-7976, hsa-mir-4786, hsa-mir-4722, hsa-mir-3190, hsa-mir-4687, hsa-mir-4658, hsa-mir-4315-1, hsa-mir-3678, hsa-mir-941-2, hsa-mir-6876, hsa-mir-6765, hsa-mir-4638, hsa-mir-1253, hsa-mir-3192, hsa-mir-4469, hsa-mir-3165, hsa-mir-5089, hsa-mir-602, hsa-mir-650, hsa-mir-582,
hsa-mir-4804, hsa-mir-10399, hsa-mir-1304, hsa-mir-6068, hsa-mir-6867, hsa-mir-1203, hsa-mir-12118, hsa-mir-4473, hsa-mir-373, hsa-mir-138-2, hsa-mir-1976, hsa-mir-2277, hsa-mir-222, hsa-mir-1288, hsa-mir-3128, hsa-mir-1307, hsa-mir-4664, hsa-mir-4726, hsa-mir-548l, hsa-mir-4783, hsa-mir-8055, hsa-mir-4787, hsa-mir-149, hsa-mir-10523, hsa-mir-1236,
hsa-mir-4754, hsa-mir-372, hsa-mir-7706, hsa-mir-190b, hsa-mir-337, hsa-mir-11401, hsa-mir-4278, hsa-mir-4651, hsa-mir-6894, hsa-mir-1843, hsa-mir-6716, hsa-mir-619, hsa-mir-378j, hsa-mir-941-4, hsa-mir-4765, hsa-mir-4427, hsa-mir-3929, hsa-mir-128-1, hsa-mir-1206, hsa-mir-671, hsa-mir-3658, hsa-mir-195, hsa-mir-4518, hsa-mir-6763, hsa-mir-3662,
hsa-mir-561, hsa-mir-7114, hsa-mir-718, hsa-mir-3680-2, hsa-mir-4742, hsa-mir-4257, hsa-mir-6733, hsa-mir-3944, hsa-mir-5587, hsa-mir-1180, hsa-mir-4795, hsa-mir-592, hsa-mir-2682, hsa-mir-6851, hsa-mir-3135a, hsa-mir-3163, hsa-mir-4730, hsa-mir-193b, hsa-mir-4724, hsa-mir-3161, hsa-mir-345, hsa-mir-15a, hsa-mir-3193, hsa-mir-3178, hsa-mir-6798,
hsa-mir-3122, hsa-mir-885, hsa-mir-605, hsa-mir-3657, hsa-mir-4785, hsa-mir-550a-3, hsa-mir-665, hsa-mir-4753, hsa-mir-181b-2, hsa-mir-657, hsa-mir-4648, hsa-mir-637, hsa-mir-6779, hsa-mir-185, hsa-mir-492, hsa-mir-3667, hsa-mir-6719, hsa-mir-3180-2, hsa-mir-421, hsa-mir-625, hsa-mir-95, hsa-mir-618, hsa-mir-10526, hsa-mir-877, hsa-mir-6132,
hsa-mir-6800, hsa-mir-4712, hsa-mir-4525, hsa-mir-5692c-2, hsa-mir-6842, hsa-mir-6882, hsa-mir-4706, hsa-mir-490, hsa-mir-6850, hsa-mir-3065, hsa-mir-643, hsa-mir-3663, hsa-mir-612, hsa-mir-6785, hsa-mir-7111, hsa-mir-199b, hsa-mir-575, hsa-mir-6743, hsa-mir-6865, hsa-mir-4685, hsa-mir-6505, hsa-mir-4258, hsa-mir-4737, hsa-let-7e, hsa-mir-8077,
hsa-mir-943, hsa-mir-151a, hsa-mir-4267, hsa-mir-658, hsa-mir-6818, hsa-mir-6770-2, hsa-mir-548aq, hsa-mir-3189, hsa-mir-6758, hsa-mir-6860, hsa-mir-6511a-1, hsa-mir-4744, hsa-mir-106b, hsa-mir-6732, hsa-mir-4743, hsa-mir-4500, hsa-mir-184, hsa-mir-1908, hsa-mir-5707, hsa-mir-10395, hsa-mir-559, hsa-mir-4531, hsa-mir-6848, hsa-mir-6815, hsa-mir-3179-2,
hsa-mir-3160-1, hsa-mir-4677, hsa-mir-579, hsa-mir-4799, hsa-mir-126, hsa-mir-4727, hsa-mir-548au, hsa-mir-1227, hsa-mir-425, hsa-mir-188, hsa-mir-32, hsa-mir-638, hsa-mir-215, hsa-mir-4522, hsa-mir-6797, hsa-mir-4761, hsa-mir-5700, hsa-mir-4284, hsa-mir-4688, hsa-mir-1225, hsa-mir-3085, hsa-mir-4720, hsa-mir-766, hsa-mir-4513, hsa-mir-4732,
hsa-mir-5688, hsa-mir-10394, hsa-let-7a-5p, hsa-mir-6863, hsa-mir-6514, hsa-mir-548e, hsa-mir-191, hsa-mir-5009, hsa-mir-6861, hsa-mir-5000, hsa-mir-200b, hsa-mir-6780b, hsa-mir-4734, hsa-mir-7112, hsa-mir-4707, hsa-mir-586, hsa-mir-449c, hsa-mir-4764, hsa-mir-634, hsa-mir-644a, hsa-mir-6737, hsa-mir-4449, hsa-mir-3912, hsa-mir-3680-1, hsa-mir-3922,
hsa-mir-5702, hsa-mir-4476, hsa-mir-12122, hsa-mir-4642, hsa-mir-371b, hsa-mir-627, hsa-mir-4534, hsa-mir-5190, hsa-mir-6516, hsa-mir-4667, hsa-mir-664b, hsa-mir-3194, hsa-mir-7-3, hsa-mir-4281, hsa-mir-550a-1, hsa-mir-6832, hsa-mir-580, hsa-mir-3180-3, hsa-mir-6515, hsa-mir-4749, hsa-mir-770, hsa-mir-6827, hsa-mir-621, hsa-mir-4797, hsa-mir-6875,
hsa-mir-1271, hsa-mir-4519, hsa-mir-3659, hsa-mir-1282, hsa-mir-6840, hsa-mir-6077, hsa-mir-6089-2, hsa-mir-6511a-2, hsa-mir-3650, hsa-mir-548s, hsa-mir-4287, hsa-mir-3692, hsa-mir-4515, hsa-mir-7851, hsa-mir-6739, hsa-mir-130a, hsa-mir-5787, hsa-mir-4660, hsa-mir-590, hsa-mir-2909, hsa-mir-4489, hsa-mir-8066, hsa-mir-4266, hsa-mir-8083, hsa-mir-5092,
hsa-mir-378e, hsa-mir-6807, hsa-mir-5579, hsa-mir-326, hsa-mir-1250, hsa-mir-4453, hsa-mir-3934, hsa-mir-3179-4, hsa-mir-4312, hsa-mir-4292, hsa-mir-491, hsa-mir-3150a, hsa-mir-346, hsa-mir-6728, hsa-mir-4680, hsa-mir-676, hsa-mir-609, hsa-mir-548d-1, hsa-mir-29b-2, hsa-mir-320a, hsa-mir-23b, hsa-mir-92a-1, hsa-mir-548aw, hsa-mir-155, hsa-mir-4521,
hsa-mir-3691
